Organism: Homo sapiens
Source: Harmonizome dataset Sanger Dependency Map Cancer Cell Line Proteomics
Set type: cell line
Association: gene-cell line associations by differential expression of genes across cell lines
Measurement: protein expression by mass spectrometry

Higher abundance (100):
- PCNT (pericentrin)
- AKR1D1 (aldo-keto reductase family 1 member D1)
- KYNU (kynureninase)
- ALDH2 (aldehyde dehydrogenase 2 family member)
- ZBTB48 (zinc finger and BTB domain containing 48)
- MRPS28 (mitochondrial ribosomal protein S28)
- TST (thiosulfate sulfurtransferase)
- NTHL1 (nth like DNA glycosylase 1)
- CPS1 (carbamoyl-phosphate synthase 1)
- TOMM20 (translocase of outer mitochondrial membrane 20)
- ASPH (aspartate beta-hydroxylase)
- POSTN (periostin)
- POU6F2 (POU class 6 homeobox 2)
- LOC105374084
- COX5A (cytochrome c oxidase subunit 5A)
- MRPS14 (mitochondrial ribosomal protein S14)
- RAB10 (RAB10, member RAS oncogene family)
- PDHX (pyruvate dehydrogenase complex component X)
- TRIP6 (thyroid hormone receptor interactor 6)
- MRPS33 (mitochondrial ribosomal protein S33)
- ECH1 (enoyl-CoA hydratase 1)
- PHF10 (PHD finger protein 10)
- COX4I1 (cytochrome c oxidase subunit 4I1)
- ASS1 (argininosuccinate synthase 1)
- SLC30A1 (solute carrier family 30 member 1)
- ZC3HAV1 (zinc finger CCCH-type containing, antiviral 1)
- LOC102724978
- CYC1 (cytochrome c1)
- CYP51A1 (cytochrome P450 family 51 subfamily A member 1)
- MPST (mercaptopyruvate sulfurtransferase)
- CCDC51 (coiled-coil domain containing 51)
- CYB5A (cytochrome b5 type A)
- COX6B1 (cytochrome c oxidase subunit 6B1)
- MRPS11 (mitochondrial ribosomal protein S11)
- UQCRB (ubiquinol-cytochrome c reductase binding protein)
- MRPS31 (mitochondrial ribosomal protein S31)
- CA12 (carbonic anhydrase 12)
- FADS1 (fatty acid desaturase 1)
- GOLM1 (golgi membrane protein 1)
- CHMP7 (charged multivesicular body protein 7)
- SOD2 (superoxide dismutase 2)
- FAM193B (family with sequence similarity 193 member B)
- COA6 (cytochrome c oxidase assembly factor 6)
- HSPA9 (heat shock protein family A (Hsp70) member 9)
- RHOF (ras homolog family member F, filopodia associated)
- ABCC1 (ATP binding cassette subfamily C member 1 (ABCC1 blood group))
- SARS2 (seryl-tRNA synthetase 2, mitochondrial)
- PGAM5 (PGAM family member 5, mitochondrial serine/threonine protein phosphatase)
- PDHB (pyruvate dehydrogenase E1 subunit beta)
- C1D (C1D nuclear receptor corepressor)
- YBEY (ybeY metalloendoribonuclease)
- UQCRC2 (ubiquinol-cytochrome c reductase core protein 2)
- LACTB2 (lactamase beta 2)
- IFT140 (intraflagellar transport 140)
- ACOT13 (acyl-CoA thioesterase 13)
- CLYBL (citramalyl-CoA lyase)
- CRYZ (crystallin zeta)
- RAB9A (RAB9A, member RAS oncogene family)
- DECR1 (2,4-dienoyl-CoA reductase 1)
- FLVCR1 (FLVCR choline and heme transporter 1)
- HSCB (HscB mitochondrial iron-sulfur cluster cochaperone)
- TOMM6 (translocase of outer mitochondrial membrane 6)
- ARMC8 (armadillo repeat containing 8)
- KRT75 (keratin 75)
- UGDH (UDP-glucose 6-dehydrogenase)
- MFF (mitochondrial fission factor)
- LOC105377427
- SPEN (spen family transcriptional repressor)
- FBXL19 (F-box and leucine rich repeat protein 19)
- HSPD1 (heat shock protein family D (Hsp60) member 1)
- LPCAT1 (lysophosphatidylcholine acyltransferase 1)
- DNAJA3 (DnaJ heat shock protein family (Hsp40) member A3)
- GCLM (glutamate-cysteine ligase modifier subunit)
- COX6C (cytochrome c oxidase subunit 6C)
- GSR (glutathione-disulfide reductase)
- FTL (ferritin light chain)
- COX5B (cytochrome c oxidase subunit 5B)
- GCSH (glycine cleavage system protein H)
- DPYD (dihydropyrimidine dehydrogenase)
- ACBD5 (acyl-CoA binding domain containing 5)
- WARS2 (tryptophanyl tRNA synthetase 2, mitochondrial)
- UQCRH (ubiquinol-cytochrome c reductase hinge protein)
- MTHFD2 (methylenetetrahydrofolate dehydrogenase (NADP+ dependent) 2, methenyltetrahydrofolate cyclohydrolase)
- HERPUD2 (HERPUD family member 2)
- OTUD7B (OTU deubiquitinase 7B)
- DENND5B (DENN domain containing 5B)
- PECR (peroxisomal trans-2-enoyl-CoA reductase)
- MMAB (metabolism of cobalamin associated B)
- COX6A1 (cytochrome c oxidase subunit 6A1)
- LOC440792
- NAMPT (nicotinamide phosphoribosyltransferase)
- MAP1S (microtubule associated protein 1S)
- CREG1 (cellular repressor of E1A stimulated genes 1)
- DERL1 (derlin 1)
- SRXN1 (sulfiredoxin 1)
- UQCRC1 (ubiquinol-cytochrome c reductase core protein 1)
- PDHA1 (pyruvate dehydrogenase E1 subunit alpha 1)
- IMMP2L (inner mitochondrial membrane peptidase subunit 2)
- RCOR1 (REST corepressor 1)
- ACADS (acyl-CoA dehydrogenase short chain)

Lower abundance (100):
- AAGAB (alpha and gamma adaptin binding protein)
- ACTL6A (actin like 6A)
- ACTR1B (actin related protein 1B)
- ANO6 (anoctamin 6)
- ANXA13 (annexin A13)
- AP3B1 (adaptor related protein complex 3 subunit beta 1)
- ATP13A3 (ATPase 13A3)
- BRK1 (BRICK1 subunit of SCAR/WAVE actin nucleating complex)
- BSPRY (B-box and SPRY domain containing)
- BUD31 (BUD31 spliceosome associated protein)
- CAPZA1 (capping actin protein of muscle Z-line subunit alpha 1)
- CAPZB (capping actin protein of muscle Z-line subunit beta)
- CCNK (cyclin K)
- CDK2 (cyclin dependent kinase 2)
- CLIP2 (CAP-Gly domain containing linker protein 2)
- CMIP (c-Maf inducing protein)
- COG4 (component of oligomeric golgi complex 4)
- COPS3 (COP9 signalosome subunit 3)
- CSK (C-terminal Src kinase)
- CYFIP1 (cytoplasmic FMR1 interacting protein 1)
- DAPK1 (death associated protein kinase 1)
- DBR1 (debranching RNA lariats 1)
- DCUN1D1 (defective in cullin neddylation 1 domain containing 1)
- DES (desmin)
- DOCK7 (dedicator of cytokinesis 7)
- DRG1 (developmentally regulated GTP binding protein 1)
- DYNLRB1 (dynein light chain roadblock-type 1)
- EEF1E1 (eukaryotic translation elongation factor 1 epsilon 1)
- EFHD2 (EF-hand domain family member D2)
- EIF2B2 (eukaryotic translation initiation factor 2B subunit beta)
- EIF2B4 (eukaryotic translation initiation factor 2B subunit delta)
- EIF2B5 (eukaryotic translation initiation factor 2B subunit epsilon)
- ELAVL1 (ELAV like RNA binding protein 1)
- EPS15L1 (epidermal growth factor receptor pathway substrate 15 like 1)
- EREG (epiregulin)
- EXOC4 (exocyst complex component 4)
- GINS4 (GINS complex subunit 4)
- GIPC1 (GIPC PDZ domain containing family member 1)
- HP1BP3 (heterochromatin protein 1 binding protein 3)
- ITGB6 (integrin subunit beta 6)
- KCTD1 (potassium channel tetramerization domain containing 1)
- KIF2C (kinesin family member 2C)
- KIFC1 (kinesin family member C1)
- KRT33B (keratin 33B)
- LIMD1 (LIM domain containing 1)
- LRRC8A (leucine rich repeat containing 8 VRAC subunit A)
- LRRK1 (leucine rich repeat kinase 1)
- LYSMD2 (LysM domain containing 2)
- MAD2L1 (mitotic arrest deficient 2 like 1)
- MAPK14 (mitogen-activated protein kinase 14)
- MCDR3 (macular dystrophy, retinal 3)
- MFGE8 (milk fat globule EGF and factor V/VIII domain containing)
- MINK1 (misshapen like kinase 1)
- MVK (mevalonate kinase)
- NCAPH2 (non-SMC condensin II complex subunit H2)
- NCOA7 (nuclear receptor coactivator 7)
- NEDD4L (NEDD4 like E3 ubiquitin protein ligase)
- NMRK2 (nicotinamide riboside kinase 2)
- OGFR (opioid growth factor receptor)
- PATZ1 (POZ/BTB and AT hook containing zinc finger 1)
- PHLDB1 (pleckstrin homology like domain family B member 1)
- PNMA1 (PNMA family member 1)
- PNP (purine nucleoside phosphorylase)
- POGLUT1 (protein O-glucosyltransferase 1)
- PPP2CA (protein phosphatase 2 catalytic subunit alpha)
- PPP2R5D (protein phosphatase 2 regulatory subunit B'delta)
- PREP (prolyl endopeptidase)
- PRKAG1 (protein kinase AMP-activated non-catalytic subunit gamma 1)
- PROS1 (protein S)
- PSMD10 (proteasome 26S subunit, non-ATPase 10)
- PTK7 (protein tyrosine kinase 7 (inactive))
- RAB2B (RAB2B, member RAS oncogene family)
- RBM4 (RNA binding motif protein 4)
- RBMX2 (RNA binding motif protein X-linked 2)
- RFC3 (replication factor C subunit 3)
- RNASEH2A (ribonuclease H2 subunit A)
- RNF114 (ring finger protein 114)
- RPP25 (ribonuclease P/MRP subunit p25)
- SF3B4 (splicing factor 3b subunit 4)
- SHOC2 (SHOC2 leucine rich repeat scaffold protein)
- SIAE (sialic acid acetylesterase)
- SIRT6 (sirtuin 6)
- SMC1B (structural maintenance of chromosomes 1B)
- SPOUT1 (SPOUT domain containing methyltransferase 1)
- SPTLC2 (serine palmitoyltransferase long chain base subunit 2)
- SRPK2 (SRSF protein kinase 2)
- TBCE (tubulin folding cofactor E)
- TBL1XR1 (TBL1X/Y related 1)
- TFAP4 (transcription factor AP-4)
- TIMP1 (TIMP metallopeptidase inhibitor 1)
- TIPRL (TOR signaling pathway regulator)
- TMEM115 (transmembrane protein 115)
- TMEM59 (transmembrane protein 59)
- USF2 (upstream transcription factor 2, c-fos interacting)
- USP8 (ubiquitin specific peptidase 8)
- VTI1A (vesicle transport through interaction with t-SNAREs 1A)
- WFIKKN2 (WAP, follistatin/kazal, immunoglobulin, kunitz and netrin domain containing 2)
- WIPF2 (WAS/WASL interacting protein family member 2)
- WIZ (WIZ zinc finger)
- XPO7 (exportin 7)

Set: NCI-H1944
cell line derived from Non-Small Cell Lung Carcinoma Metastasis (Cell Model Passports, SIDM00762)
Link: https://cellmodelpassports.sanger.ac.uk/passports/SIDM00762
